Transcription factor: GATA4 (GATA binding protein 4) (part 3 of 6)
Species: Homo sapiens
Database: UniBind robust binding sites
Method: ChIP-seq peaks with a well-placed motif match, within 1000 bases of a transcription start site; from most of the collection's experiments

Genes with a site, most supported first, continued:
AC090617.2, TRPV3, CTNS, SHPK, ENSG00000262304, HASPIN, ZNF232, ZNF232-AS1, DERL2, MIS12, EIF5A, GPS2, NLGN2, TMEM256, ENSG00000262481, SHBG, SAT2, ENSG00000288993, ENSG00000271002, GAS7, ZNF18, ENSG00000289910, SNHG29, ENSG00000277108, SNORD49A,
EPN2, RNF112, ENSG00000279251, SPECC1, KCNJ12, NOS2, AC061975.8, TNFAIP1, IFT20, AC104984.3, AC005562.1, ENSG00000248121, ENSG00000290395, ENSG00000290928, ENSG00000278977, ENSG00000265293, RFFL, AC022916.4, ENSG00000267744, ZNHIT3, AATF, ENSG00000275839, SOCS7, AC006441.3, CACNB1,
PSMD3, ENSG00000279199, KRTAP2-2, P3H4, PTGES3L-AARSD1, RUNDC1, PTGES3L, NBR2, ENSG00000267595, ENSG00000267002, ENSG00000267340, LINC00910, LINC02594, ITGB3, ENSG00000259753, HOXB-AS3, HOXB6, PHOSPHO1, TMEM92, ANKRD40, AC005920.1, AC005920.3, ENSG00000263125, ANKFN1, ENSG00000261882,
VEZF1, ENSG00000279207, MKS1, LPO, LOC105371841, TSPOAP1-AS1, SUPT4H1, MIR21, SCARNA20, AC005901.1, CYB561, SMURF2, ENSG00000290457, APOH, RPL17P41, AC097641.2, GPRC5C, MRPS7, GGA3, MYO15B, SAP30BP-AS1, H3-3B, EVPL, SRSF2, MIR636,
TMC6, TIMP2, CHMP6, NPLOC4, PDE6G, HGS, ARL16, MCRIP1, ANAPC11, ALYREF, PCYT2, MAFG, MAFG-AS1, MILIP, NARF, NARF-AS2, ENSG00000279744, LINC01925, CBX3P2, AP001021.2, ENSG00000266441, AC006566.1, ENSG00000265257, ENSG00000288939, ENSG00000263627,
ENSG00000264644, GNAL, AP005137.2, PRELID3A, AC015878.2, GREB1L, ABHD3, ENSG00000265758, CABLES1, RIOK3, CHST9, RPL7AP67, MIR3929, ELP2, SLC39A6, FHOD3, AC015961.1, LINC01901, ENSG00000267716, ENSG00000267097, MIR4527HG, MBD1, ELAC1, ENSG00000267699, RAB27B,
CCDC68, LINC01929, WDR7, TXNL1, AC104365.2, LOC124900406, SERPINB11, LINC01538, ENSG00000279221, AC023301.1, AC079070.1, LOC124904358, ENSG00000267628, AC021594.2, ENSG00000267736, MAP2K2, SAFB2, SAFB, NDUFA11, ENSG00000267314, ENSG00000267740, ALKBH7, ZNF358, SNAPC2, MARCHF2,
ZNF414, ZNF558, MBD3L1, AC008734.2, ZNF121, SHFL, S1PR5, DNM2, MIR638, AC018761.3, KLF1, CALR, YJU2B, GIPC1, TECR, DNAJB1, MIR639, TPM4, ENSG00000279198, RAB3A, AC005759.1, FKBP8, GATAD2A, ENSG00000259242, LPAR2,
ENSG00000266904, ZNF56P, ENSG00000213985, ENSG00000269012, ZNF43, POP4, AC011518.1, PDCD5, UBA2, HPN, FXYD5, ETV2, PROSER3, LRFN3, ZFP14, ENSG00000266973, ZNF790, ZNF345, ZNF571, ZFP30, ZNF781, PPP1R14A, LGALS4, SYCN, PLEKHG2,
TIMM50, ENSG00000187534, PRX, SERTAD3, SERTAD3-AS1, LTBP4, ACTMAP, SNRPA, CYP2S1, ENSG00000213904, PHLDB3, ETHE1, ZNF234, ENSG00000289428, BCL3, TOMM40, ENSG00000267282, APOC1, CLASRP, GEMIN7, NKPD1, ERCC1, RTN2, IGFL4, AC007785.1,
ENSG00000279161, AP2S1, SAE1, LOC124904731, SULT2A1, ELSPBP1, PRRG2, NOSIP, PRR12, POLD1, ENSG00000142539, ZNF28, ZNF320, VN1R6P, ENSG00000274892, NCR1, U2AF2, ZNF444, ZNF460-AS1, ZNF17, ZNF8-ERVK3-1, ZNF8-DT, ZNF8, ZNF497, ENSG00000252211,
ENSG00000268230, ENSG00000269054, MZF1, RPL23AP79, SH3YL1, ALKAL2, SOX11, ENSG00000224128, RSAD2, AC092687.2, KCNF1, ROCK2, LINC00276, DDX1, GACAT3, RN7SKP168, RAD51AP2, AC106053.1, AC010872.2, DNMT3A, KIF3C, ZNF512, ENSG00000259080, MIR4263, AC104695.4,
CAPN13, AL121652.1, SPAST, ENSG00000290100, MAP4K3, ENSG00000227028, LOC100419512, LINC01913, LINC01914, RN7SL531P, C1GALT1C1L, KCNK12, AC139712.3, CHAC2, CIMIP6, CCDC88A, RNU6-221P, SANBR, FAM161A, B3GNT2, EHBP1, ENSG00000290118, ENSG00000260101, BMP10, PCYOX1,
DGUOK-AS1, LINC01291, EVA1A-AS, LRRTM4, KDM3A, FOXI3, EIF2AK3-DT, RPIA, MAL, ENSG00000233850, TRIM64FP, ENSG00000270252, TBC1D8, TBC1D8-AS1, MAP4K4, ENSG00000288948, IL18R1, LINC01102, AC018802.2, NCK2, ENSG00000225328, AC011753.2, AC114776.1, AC093675.1, ENSG00000237753,
IL1RN, RNU2-41P, RALB, RPS17P7, ENSG00000237722, NCKAP5-AS1, UBXN4, LRP1B, MTCO3P5, LOC124906080, ENSG00000275372, KIF5C, ENSG00000228236, RBM43, RIF1, CACNB4, ENSG00000283228, ENSG00000227682, ENSG00000287048, ITGB6, LINC01806, SLC4A10, AC062022.2, EIF3EP2, GRB14,
ENSG00000254552, BBS5, ENSG00000251569, ERICH2, ENSG00000228507, ENSG00000232788, ENSG00000226853, CERKL, MFSD6, NAB1, GLS, MYO1B, ENSG00000288900, ENSG00000233766, AC013401.1, HECW2, COQ10B, FTCDNL1, BZW1, CFLAR, RNU7-45P, SNORD70B, CPO, AC007879.2, H3P9,
UNC80, LANCL1, ENSG00000288732, ENSG00000231017, LINC01878, IKZF2, ENSG00000237525, XRCC5, DIRC3, TNS1, GPBAR1, DNAJB2, DNPEP, AC053503.5, ASIC4, AC019211.1, EPHA4, AC079834.2, FAM124B, MIR4439, TRIP12, FBXO36, SP140L, ENSG00000289018, RPL17P11,
ACKR3, HDLBP, SEPTIN2, ATG4B, THAP4, DTYMK, C20orf96, SRXN1, FAM110A, CPXM1, AP5S1, SMOX, AL121890.5, TMEM230, ENSG00000182621, MIR6870, AL136460.1, ENSAP1, ENSG00000273998, BANF2, PET117, AL390037.1, APMAP, ENSG00000226465, ID1,
ENSG00000289875, BCL2L1, ABALON, CBFA2T2, RALY, RALY-AS1, TGIF2, RAB5IF, AL109614.1, TGM2, RALGAPB, ACTR5, RNU2-52P, RN7SL443P, HNF4A-AS1, MIR3646, ACOT8, ZSWIM3, ZNF335, ZMYND8, RNU6-563P, AL137078.2, ZFAS1, RNU6-919P, CEBPB-AS1,
LINC01270, RN7SL672P, RIPOR3, SALL4, TSHZ2, MTND1P9, ANKRD20A11P, SAMSN1-AS1, ENSG00000234159, LINC01549, LOC105372747, MIR155, AP001596.1, MIR4759, ENSG00000231236, LINC00161, MAP3K7CL, GRIK1-AS3, KRTAP23-1, URB1, ENSG00000256073, EPCIP, DONSON, CLDN14, AP000696.2,
RNA5SP491, KCNJ6, LOC105372802, ETS2, LOC101928398, ENSG00000289445, LCA5L, SH3BGR, ENSG00000227702, LINC00112, LINC00479, C2CD2, TFF1, AP001053.1, AGPAT3, ENSG00000288593, TRAPPC10, ENSG00000289857, KRTAP12-5P, UBE2G2, ENSG00000236519, COL6A1, MCM3AP, YBEY, AC006946.2,
CLDN5, MED15, SNAP29, PI4KA, RNA5SP493, ENSG00000228161, AC245060.5, ENSG00000275772, ENSG00000215464, MIR5739, XBP1, LIF-AS1, SEC14L2, AC004832.4, SEC14L4, LIMK2, SFI1, MIR4764, MTCO2P20, MTCO1P20, FOXRED2, C1QTNF6, POLR2F, C22orf23, DDX17,
APOBEC3C, ENSG00000284554, LOC124905119, ST13, XPNPEP3, CENPM, SEPTIN3, TCF20, LINC01315, CYB5R3, ARFGAP3, TTLL1, PRR5, MIR1249, PKDREJ, EPIC1, ENSG00000287720, LOC124906209, AC066585.1, RPUSD3, HRH1, RPL13AP27, VGLL4, TBC1D5, LOC105376975,
ZNF385D-AS2, LINC00691, NGLY1, OXSM, LOC101927995, AC116035.1, TGFBR2, KRT18P15, LRRFIP2, ACVR2B, XIRP1, SLC25A38, AC104850.2, TRAK1, NKTR, ENSG00000227245, CXCR6, ENSG00000288724, CCRL2, CCR5AS, LRRC2, RPS27P30, RPL17P16, ARIH2, ARIH2OS,
QRICH1, ENSG00000290315, NICN1, ENSG00000283189, INKA1, GNAI2, DCAF1, RAD54L2, SNORD38C, WDR53P1, ATXN7, PSMD6, SLC25A26, ENSG00000244513, ARL6IP5, FRMD4B, ENSG00000270562, LINC00877, AC112219.2, SHQ1, ENSG00000182921, CGGBP1, ZNF654, LOC128031834, ABCF2P1,
ARL6, ENSG00000290819, OR5H2, ENSG00000244653, IMPG2, ENSG00000282978, CEP97, NXPE3, AC079382.2, DPPA2, NECTIN3, ENSG00000242242, TAGLN3, RFKP2, LOC105374041, CD200R1L, LINC02044, ATP6V1A, GRAMD1C, H2BP3, AC093010.2, LOC105374058, ENSG00000243276, ARHGAP31, ADPRH,
ENSG00000288667, LRRC58, BTNL12P, CD86, CSTA, PARP15, ADCY5, MYLK, RNU6-230P, SLC41A3-AS1, LOC105374088, RAB7A, ATP2C1, ENSG00000250129, NUDT16, NUDT16-DT, DNAJC13, MSL2, SLC35G2, ENSG00000249407, RNU7-47P, PLSCR4, PLSCR4P1, ZIC1, AC092958.2,
EEF1A1P45, ENSG00000278234, LOC101928105, ENSG00000250271, AADAC, ENSG00000290079, PLCH1, MISO1, ENSG00000227709, ENSG00000240875, AC092954.1, ENSG00000241383, MYNN, EIF5A2, AC061708.1, PLD1, NAALADL2, AC008180.2, AC104640.1, LOC124900551, KLHL6-AS1, MAP3K13, ENSG00000197099, RNU6-1105P, GPS2P2,
RFC4, AC068295.1, FLJ42393, P3H2, LOC124906319, ENSG00000214145, TMEM44, AC046143.2, LSG1, SDHAP2, MIR570, TNK2, ENSG00000224614, PCYT1A, RN7SL738P, SMCO1, PIGX, SENP5, ENSG00000289446, ENSG00000290180, ENSG00000249522, NSG1, TADA2B, CFAP184, SH3TC1,
WDR1, RNA5SP155, AC104656.1, ENSG00000283219, LAP3, ENSG00000289849, ENSG00000289201, SLC34A2, AC092436.3, SMIM20, ENSG00000288073, AC021860.1, RNU7-11P, UBE2K, N4BP2, ENSG00000205794, CHRNA9, LIMCH1, LOC124900848, KCTD8, ENSG00000251159, AC096586.1, ENSG00000249330, SCFD2-AS1, LNX1,
NMU, MIR548AG1, TMPRSS11F, SULT1D1P, ADAMTS3, CXCL2, ENSG00000289241, CCNI, ENSG00000289496, CNOT6L, PRKG2, SEC31A, THAP9, THAP9-AS1, HELQ, MRPS18C, GPAT3, PTPN13, PKD2, ENSG00000289034, ABCG2, RNU6-112P, PPM1K-DT, PYURF, PIGY,
PIGY-DT, HERC3, ENSG00000251437, LAMTOR3, DDIT4L, DDIT4L-AS1, ENSG00000252136, ARHGEF38, HADH, LRIT3, ENPEP, ENSG00000251312, LINC02945, ENSG00000288691, METTL14, METTL14-DT, USP53, ENSG00000178636, TNIP3, TRPC3-AS1, ANKRD50, LOC105377411, ENSG00000289243, ENSG00000248397, NOCT,
RNU6-1074P, ENSG00000145391, AC112236.2, AC097658.3, ENSG00000240992, LINC02266, MIR7849, ENSG00000288998, ENSG00000279016, MAB21L2, RNA5SP168, AC097375.5, FBXW7, TMEM131L, PLRG1, FGA, FGG, LRAT, MTND1P22, AC096736.3, LINC02433, RXFP1, RAPGEF2, APELA, LINC01179,
AC079349.1, ANXA10, DDX60, DDX60L, SH3RF1, ENSG00000198948, AC012055.1, RPL19P8, TRAPPC11, RWDD4, ENSG00000271538, SLED1, MTNR1A, ENSG00000272297, ENSG00000249742, ENSG00000250620, ZFP42, LOC105374642, ENSG00000280449, MARCHF6, MARCHF6-DT, AC106744.1, CDH12, SUB1, LOC124900637,
IL7R, UGT3A1, MIR580, NUP155, PRKAA1, ENSG00000288911, CARD6, C7, SELENOP, ENSG00000249092, PARP8, PELO, ITGA1, ARL15, ENSG00000280159, CSPG4BP, MTREX, DHX29, SLC38A9, AC008786.1, LINC02057, ENSG00000241991, AC008558.1, ADAMTS6, CENPK,
PPWD1, LINC02997, MCCC2, MRPS27, LINC01386, LINC01331, ANKDD1B, HMGB1P35, RNU6-183P, HOMER1, ENSG00000251585, ENSG00000288569, ENSG00000289462, AC074132.1, AC123595.1, ARRDC3, CCT7P2, NR2F1, ENSG00000287447, MCTP1, ENSG00000250362, ELL2, AC104123.1, AC009126.1, GIN1,
PPIP5K2, PJA2, ENSG00000250728, STARD4, CCDC112, AC114311.1, DTWD2, ENSG00000250678, TNFAIP8, SNCAIP, ENSG00000272139, AC008669.1, CSNK1G3, ZNF608, GRAMD2B, LMNB1, LMNB1-DT, SELENOTP2, ENSG00000250603, CDC42SE2, ACSL6, SLC22A4, ENSG00000230612, ENSG00000280104, DCANP1,
AC034206.1, AC109439.2, ENSG00000287067, MYOT, FAM13B, ENSG00000246323, NME5, BRD8, KIF20A, CDC25C, PURA, ENSG00000288892, PCDHB7, MIR5197, ENSG00000285605, GRXCR2, JAKMIP2-AS1, C5orf46, ENSG00000254333, SYNPO, RBM22, ENSG00000270560, AC025437.4, AC025437.5, UBLCP1,
ENSG00000288764, GABRA6, RNU6-209P, ENSG00000290019, AC008663.1, RAB24, PRELID1, CANX, TRIM7, FOXF2, MIR6720, ENSG00000285694, ENSG00000260239, RREB1, ENSG00000219375, ENSG00000230570, BMP6, LOC105374910, RNU6ATAC21P, AL008729.2, JARID2-AS1, ENSG00000217078, RNA5SP204, ENSG00000218976, RIPOR2,
SCGN, ENSG00000290217, H3C1, H2AC4, H4C4, H1-3, H3C9P, HMGN4, ZSCAN12, ENSG00000225173, OR2J3, OR2H2, LINC02569, C6orf47, SNORD48, SNHG32, WHR1, DXO, SLC39A7, RNY4P10, RXRB, LEMD2, BRPF3, ENSG00000246982, PI16,
ENSG00000226976, ENSG00000229559, ZFAND3-DT, LINC00951, NFYA, TREML2, TFEB, USP49, CCND3, POLR1C, LRRC73, MAD2L1BP, RSPH9, EXOSC8P1, HSP90AB1, ENPP4, AL035701.1, RCAN2, CD2AP, ENSG00000270761, CYP2AC1P, ENSG00000288014, ENSG00000291036, RN7SK, LRRC1,
BMP5, ZNF451, PRIM2, PTP4A1, AL593844.1, LMBRD1, LOC105377848, ENSG00000279289, KHDC1, MTO1, EEF1A1, COL12A1, ENSG00000231533, RNA5SP210, LINC02542, IBTK, ME1, ENSG00000287294, LINC02535, NT5E, ENSG00000287789, UFL1, ENSG00000233797, TSTD3P, ENSG00000216378,
LOC105377918, PREP, RNU6-527P, CD24, BEND3, RNU6-437P, Z95118.2, AL390208.1, SESN1, CCDC162P, ENSG00000286691, RNU6-960P, FYN-DT, ENSG00000287933, ENSG00000234117, ENSG00000169075, PLN, HSF2, SMPDL3A, TRDN, TPD52L1, RNA5SP217, ENSG00000289262, LINC01013, SLC18B1,
ENSG00000223586, TARID, AL049552.1, MAP7-AS1, PEX7, AL135902.2, NHSL1, FILNC1, ENSG00000288714, ENSG00000286452, LTV1, STXBP5-AS1, SASH1, LOC124901426, TAB2, NUP43, AL078582.2, FBXO5, RNA5SP224, ENSG00000205625, MIR1273C, LINC02901, FNDC1, ENSG00000217557, LOC441179,
WDR27, ENSG00000285733, AL049612.1, ALG1L5P, LOC107986763, ARL4A, RAD17P1, LOC101927769, HYCC1, LOC100506236, HOXA10-AS, TAX1BP1, TAX1BP1-AS1, PPP1R17, DPY19L2P1, TBX20, ENSG00000289335, AC083864.1, AC006033.2, LINC01449, MYL7, FASTKD4, TNS3, LOC124901632, ZNF273,
ZNF92, LOC402279, RABGEF1P1, ENSG00000279005, POR, ENSG00000280388, ENSG00000289059, AC003988.1, CD36, LOC100420647, ENSG00000224134, ENSG00000233491, AC003991.1, AC002064.1, TVP23CP1, CDK14, LINC02932, CDK6, CDK6-AS1, COL1A2-AS1, ENSG00000284707, GAL3ST4, PVRIG, FIS1, IFT22,
RNU6-1136P, CDHR3, AC004917.1, LINC02577, DNAJB9, THAP5, LOC105375448, AC073326.1, LSMEM1, GPR85, LOC124901813, RNA5SP239, ST7-AS2, ASZ1, ENSG00000224136, AC003084.1, ENSG00000270516, IQUB, ENSG00000289345, ASB15-AS1, SND1, GARIN1B, CALU, STRIP2, ZC3HC1,
CPA4, CPA1, MKLN1, PODXL, NUP205, CREB3L2, TBXAS1, ENSG00000241661, TRBV6-7, TRBV5-7, TRBV13, PRSS3P1, OR2F2, ENSG00000270729, OR2Q1P, C7orf33, CUL1, ACTR3C, LRRC61, ENSG00000188707, ZNF775, ABCB8, ENSG00000272661, PRKAG2-AS2, ENSG00000228806,
ENSG00000274637, RPL26P23, ESYT2, LOC124902045, AC018398.1, AF233439.2, ENSG00000253695, PINX1, ENSG00000236827, MTMR9-AS1, AC107918.5, NAT1, CSGALNACT1, LOC105379311, RNU6-892P, REEP4, PIWIL2, ENSG00000254064, SLC25A37, ENSG00000253100, BNIP3L, RNU6-1276P, RBPMS-AS1, TTI2, SNORD13,
AC090993.1, LOC124902062, NSD3, LOC105379388, ZMAT4, AP3M2, FNTA, ENSG00000253186, ENSG00000253330, PRKDC, MCM4, UBE2V2, LINC02947, SNAI2, ENSG00000288761, AC064807.3, RNU6ATAC32P, RAB2A, ENSG00000251396, GGH, DNAJC5B, SGK3, SNORD87, CSPP1, PRDM14,
ENSG00000288966, SBSPON, STAU2, RNU6-1220P, ZC2HC1A, ENSG00000286675, SLC10A5, ENSG00000280193, ZFAND1, LINC02235, ATP6V0D2, AC090572.3, PIP4P2, RPL34P18, CDH17, RPS4XP10, TP53INP1, AC083836.1, CPQ, MTDH, RNU6-748P, RNF19A, AP001330.4, AP002907.1, ENSG00000253633,
LOC101927245, ENSG00000250684, OXR1, RSPO2, MTCO1P47, TAF2, AP005717.2, HAS2, AC037486.1, ENSG00000253819, LOC124902013, SACK1A, AC090753.1, ENSG00000253227, PRNCR1, CYRIB, ENSG00000253720, AGO2, ENSG00000280303, ZNF517, ENSG00000255530, AL161725.2, RN7SL592P, RFX3, ENSG00000288963,
SPATA6L, ENSG00000231381, ENSG00000214121, NFIB, RNU6-559P, BNC2-AS1, FOCAD-AS1, KLHL9, IFT74, AL353746.1, AL589642.2, DNAJA1, SMU1, UBAP2, RN7SKP114, IL11RA, CREB3, TMEM8B, FAM221B, ENSG00000285645, LINC01410, LOC124906869, PIP5K1B, BANCR, RNA5SP285,
CYP1D1P, CARNMT1, ENSG00000260564, AL162726.1, UBQLN1-AS1, ENSG00000213711, NAA35, AL161447.2, ISCA1, ENSG00000288903, ENSG00000233081, PAICSP2, FAM120A, ZNF510, ENSG00000224001, MSANTD3, ENSG00000238143, ALDOB, ENSG00000270982, OR13C1P, CT70, LOC340512, EPB41L4B, PTPN3, PALM2AKAP2-AS1,
ENSG00000232896, ECPAS, SUSD1, RN7SL57P, FKBP15, SLC31A1, CDK5RAP2, PTGS1, AL356309.2, ENG, AK1, EEIG1, KYAT1, AL353803.4, AL391056.2, FNBP1, PRDM12, LOC124902301, LCN9, LCNL1, TOR4A, EHMT1, LINC00102, PIR, MIR4768,
KLHL15, ENSG00000277876, ENSG00000226781, DYNLT3, BCOR, EFHC2, DUSP21, ENSG00000270069, RNU6-707P, AC115618.2, ENSG00000279528, HDAC6, SLC35A2, MIR676, RNA5SP507, ENSG00000226515, PGK1, ATP7A, ENSG00000248503, BRWD3, LOC124905202, POF1B, KLHL4, DRP2, BTK,
RPL36A, RPL36A-HNRNPH2, GLA, ARMCX5, ARMCX5-GPRASP2, TCEAL8, RAB40A, SLC25A53, NRK, CLDN2, ENSG00000237319, PLS3, LINC03098, SOWAHD, ENSG00000287776, RAB33A, RAP2C, ETDC, RBMX, ZIC3, EOLA1, ENSG00000241489, EOLA1-DT, ENSG00000232725, HCFC1,
TMEM187, IKBKG, MPP1, AC010737.1, ZNF839P1, MTCO3P12, MTATP8P1, MTATP6P1, AL645608.2, ISG15, AL645608.1, AGRN, MORN1, RER1, AL008733.1, LINC01134, Z98259.2, ENSG00000289893, ICMT-DT, ENSG00000228750, ENSG00000238290, AL357552.2, MIR6728, H6PD, LZIC,
NMNAT1, AL357140.2, MIR5697, PGD, PEX14, CASZ1, UBIAD1, RNU5E-1, RNU5E-4P, AL021155.5, MFN2, AL096840.2, RNU6-777P, TNFRSF8, AC254633.1, CFAP107, PDPN, ENSG00000235829, TMEM51-AS2, AL031283.3, FHAD1-AS1, DNAJC16, DDI2, EPHA2, RNU1-1,
AL137802.2, NBPF1, PADI1, ENSG00000236648, ACTL8, EMC1-AS1, SLC66A1, AKR7A2, RNF186, RN7SL304P, PLA2G2F, ENSG00000226664, MUL1, HP1BP3, RNU7-200P, RPS15AP6, ENSG00000236936, ECE1, EPHB2, ENSG00000261326, ZNF436, ZNF436-AS1, ID3, GALE, FUCA1,
AL590609.3, SRRM1, ENSG00000284657, ENSG00000261349, PAQR7, ENSG00000223624, STMN1, ZPLD2P, UBXN11, CD52, RPS6KA1, OSTCP2, TENT5B, ENSG00000235912, IFI6, CHMP1AP1, SCARNA1, ENSG00000238231, EYA3, ENSG00000289576, ATP5IF1, ENSG00000290123, PHACTR4, RCC1, SNHG3,
SNORA73B, SNORA73A, ENSG00000279443, TAF12, ENSG00000229388, SRSF4, RN7SL371P, FABP3, TINAGL1, HCRTR1, EIF3I, LCK, RNF19B, AK2, TRIM62, AL513327.3, PHC2, ENSG00000233246, GPR199P, ZMYM4, NCDN, KIAA0319L, PSMB2, TRAPPC3, MNMIP1,
STK40, MRPS15, CSF3R, AL596257.1, ZC3H12A, LITATS1, MEAF6, GNL2, AL513220.1, AIRIM, INPP5B, ENSG00000284623, GJA9, ENSG00000274944, ENSG00000235549, AKIRIN1, RNA5SP44, SNORA55, CAP1, RLF, ENSG00000213172, SMAP2, ENSG00000279667, ZNF684, ENSG00000233118,
SLFNL1, SCMH1-DT, ENSG00000213987, LOC124904158, RNA5SP45, EDN2, HIVEP3, ENSG00000287587, FOXJ3, CCDC30, ZNF691, ZNF691-DT, RNU6-880P, C1orf210, MIR6734, ELOVL1, ENSG00000288772, ST3GAL3, ENSG00000236200, SLC6A9, ENSG00000233514, ERI3, RNU6-369P, HECTD3, MUTYH,
AKR1A1, MAST2, NSUN4, ENSG00000225779, MKNK1-AS1, MKNK1, MOB3C, EFCAB14-AS1, CYP4X1, ENSG00000290081, AL135960.1, TAL1, RPL21P24, SLC5A9, ELAVL4, AL592182.1, RNU6-1026P, RNF11, LINC01562, AL162430.2, RNU6-877P, AL050343.2, MIR761, ENSG00000230604, TXNDC12,
RPL9P12, ORC1, PRPF38A, AL591167.1, COA7, AC099677.4, ENSG00000230953, CPT2, NDC1, ENSG00000279049, TCEANC2, ENSG00000225632, TTC4, CIMAP2, AC096536.3, AL590440.1, PCSK9, ENSG00000231095, LINC01753, FYB2, LINC02777, ENSG00000228121, AC093424.1, LINC01748, NFIA-AS2,
NFIA-AS1, PATJ, ENSG00000271200, ATG4C, AL162400.2, ITGB3BP, EFCAB7, RNU7-123P, MIR4794, RAVER2, ENSG00000233877, DNAJC6, ENSG00000229294, RNU2-15P, ENSG00000224570, SGIP1, DNAI4, LOC124900434, IL23R, ENSG00000238139, DEPDC1-AS1, DEPDC1, AL033530.1, AL117353.1, ZRANB2,
LRRIQ3, FPGT, FPGT-TNNI3K, ERICH3-AS1, RNU6-503P, SNORD45B, MSH4, ENSG00000237552, PIGK, ENSG00000289212, RNU7-8P, ENSG00000287647, ENSG00000213561, PTGFR, IFI44L, RPL23P3, AL353651.1, MTND2P30, ST13P20, AL157944.1, SPATA1, GNG5, ENSG00000285851, LINC01555, LPAR3,
MCOLN2, CCN1, CLCA1, LOC105378831, LOC100421468, LOC100421465, LMO4, LINC01364, ENSG00000270507, ENSG00000230053, GBP3, ENSG00000284637, GBP5, ENSG00000238081, ENSG00000233235, GBP1P1, RN7SKP272, ENSG00000287372, LINC02788, HSP90B3P, BRDT, EPHX4, ENSG00000289483, PRKAR1AP1, BTBD8,
ENSG00000226773, ENSG00000223787, H3P3, ENSG00000223896, EVI5, SNORD21, RN7SL692P, LOC100421273, FNBP1L, MTATP6P13, MTCO3P21, MTND3P21, ENSG00000250890, RPL21P26, AC092802.3, LINC01787, DPYD-AS1, DPYD-AS2, HMGB3P10, RNU6-1318P, LRRC39, ENSG00000230287, RTCA, ENSG00000224616, MIR553,
EXTL2, AC104506.1, ENSG00000230946, AC093157.2, DPH5, DPH5-DT, LOC124900440, ENSG00000271578, RN7SKP285, RNPC3, RNPC3-DT, AL355306.2, NTNG1, ENSG00000289612, SLC25A24, ENSG00000280186, ENSG00000227832, EEIG2, ENSG00000237349, TAF13, ENSG00000251484, PSMA5, ENSG00000290117, AL355310.1, MIR197,
AL158847.1, GSTM3, EPS8L3, AL450468.1, STRIP1, ENSG00000273373, ENSG00000283999, KCNA10, AL360270.1, LRIF1, AL360270.3, DENND2D, UBE2FP3, WDR77, ATP5PB, TMIGD3, ADORA3, RNU6-151P, KRT18P57, INKA2, INKA2-AS1, LINC02884, ENSG00000234388, WNT2B, ST7L,
CAPZA1, PPM1J, ENSG00000261595, ENSG00000226419, AL390242.1, MAGI3, RPS2P14, RSBN1, AL137856.1, HIPK1, HIPK1-AS1, DENND2C, RNY1P13, CSDE1, NGF-AS1, VANGL1, LOC124904669, PTGFRN, AL157904.1, TTF2, CD101-AS1, TRIM45, ENSG00000224238, ENSG00000223575, RPL6P2,
GAPDHP74, ENSG00000235595, ENSG00000249798, ENSG00000198857, RNVU1-19, AC253572.2, EMBP1, AC239800.2, RNVU1-15, RNVU1-14, AC245014.3, CD160, NUDT17, AC243547.2, POLR3GL, ANKRD34A, TXNIP, RNVU1-6, ENSG00000233396, AC239799.2, ENSG00000230832, ENSG00000180867, RPL7AP15, AC241644.2, ENSG00000232265,
RNVU1-27, PDE4DIP, H2BC20P, ENSG00000290792, BOLA1, RPL6P31, CA14, AC242988.1, ECM1, ENSG00000203804, CTSS, RPS27AP6, AL590133.1, ANXA9, SEMA6C, ENSG00000289288, PSMD4, PI4KB, C2CD4D, AL450992.2, FLG-AS1, CCDST, FLG2, SPRR5, SPRR2F,
SPRR2C, S100A6, S100A14, INTS3, AL513523.4, TPM3, LOC124904806, IL6R, KCNN3, PMVK, MIR4258, FLAD1, LENEP, EFNA4, EFNA4-EFNA3, ENSG00000273088, MUC1, THBS3, POU5F1P4, ASH1L, ARHGEF2, LMNA, TSACC, CCT3, MIR9-1,
MEF2D, AL590666.4, CRABP2, PRCC, INSRR, ARHGEF11, ETV3, LINC02772, KIRREL1, ENSG00000226520, SMIM42, AL138899.1, OR10J2P, AL513323.1, CRPP1, FCRL6, ENSG00000290105, RPL27AP2, DCAF8, DCAF8-DT, PEX19, ENSG00000228917, DEDD, UFC1, FCER1G,
SDHC, FCRLA, FCRLB, OLFML2B, SH2D1B, ENSG00000230739, CCDC190, ENSG00000225122, RNA5SP63, LOC107985451, PRELID1P7, FMO9P, CD247, AL359962.3, CREG1, Z99943.1, MPC2, DCAF6, TIPRL, LINC00626, AL135926.2, LOC101928596, ENSG00000285622, CCDC181, ENSG00000234604,
SLC19A2, Z99572.1, SCYL3, MRPS10P1, LINC01681, PRRX1, FMO6P, ENSG00000231424, RPL4P3, LOC100422549, DNM3, PIGC, TNFSF18, LOC646870, PRDX6, PRDX6-AS1, AL139142.1, KLHL20, RN7SKP160, RC3H1, RC3H1-DT, RABGAP1L-DT, RABGAP1L-AS1, RNU6-307P, KIAA0040,
PAPPA2, RASAL2-AS1, ENSG00000213058, ABL2, LOC124900429, ENSG00000225711, AXDND1, AL160286.3, FAM163A, QSOX1, AL355482.2, ENSG00000232096, ENSG00000270443, ENSG00000233537, RGS16, LAMC2, TSEN15, AL445228.1, ENSG00000285847, RNF2, ENSG00000279401, AL096803.4, ENSG00000271558, LOC100421343, AL691515.2,
RGS13, RGS2, AL138778.1, AL357793.1, AL513348.1, LOC105371672, CFHR5, ENSG00000237861, CRB1, PTPRC-AS1, EEF1A1P44, LINC00862, ZNF281, DDX59, INAVA, AC103925.1, NAV1, MIR6739, LMOD1, TIMM17A, ENSG00000232296, PTPN7, LGR6, RABIF, KLHL12,
TMEM183A, FMOD, ENSG00000229652, ZC3H11A, ZBED6, ENSG00000223505, ENSG00000237379, LINC00303, SOX13, RPL21P19, ENSG00000226330, LRRN2, RNA5SP75, DSTYK, SLC60A1, SLC45A3, CTSE, AVPR1B, AVPR1B-DT, IKBKE, AC244034.2, IL20, ENSG00000271680, C1orf116, ENSG00000226565,
ENSG00000237074, ENSG00000274059, ENSG00000226843, ENSG00000227887, LINC01717, ENSG00000278684, AC092810.3, LINC01696, AL023754.2, AL022397.1, KCNH1, ENSG00000234233, ENSG00000234004, ENSG00000283952, RCOR3, RD3, AC105275.1, FDPSP8, RN7SL344P, LPGAT1, LPGAT1-AS1, LOC124900448, MIR3122, PACC1, ATF3,
ENSG00000235182, RPS6KC1, LINC00538, ENSG00000213036, PTPN14, ENSG00000185221, ENSG00000232809, AL355526.1, LYPLAL1, LYPLAL1-DT, AC096642.2, SLC30A10, BPNT1, ENSG00000270708, ENSG00000218283, MARK1, ENSG00000227585, AL360013.3, ENSG00000228437, LINC02257, MIA3, BROX, AIDA, FAM177B, DISP1,
AL929091.1, CAPN8, CAPN2, SEPTIN7P13, ENSG00000291068, RN7SKP49, ENSG00000221406, RNU6-1008P, CNIH3, CNIH3-AS2, AL596330.2, LOC102723834, SRP9, EPHX1, AL591895.1, TMEM63A, ACBD3, ENSG00000275406, COQ8A, AL353689.2, NUCKS1P1, ZNF678, ARF1, ENSG00000224566, MIR4666A,
CCSAP, AL160004.1, GALNT2, ENSG00000224407, LOC124904546, ENSG00000223393, DISC1-IT1, RN7SL299P, MAP10, LOC101927711, NTPCR, PCNX2, MAP3K21, AL122008.1, RPS15P2, LINC01354, AL161640.1, ENSG00000289057, ENSG00000286263, LINC02971, MIR4753, MTCYBP14, MTND4P10, MTND4LP21, MTND3P8,
MTCO3P46, ENSG00000270710, GNG4, LGALS8, AL359921.2, HEATR1, MTND2P27, MTCO1P38, MTND5P18, LOC105373220, CHRM3-AS2, ADH5P3, AL359918.2, GREM2, RPS11P2, AL359764.2, AL606534.1, AKT3, AL590483.1, AL451007.2, C1orf202, COX20, RNU6-947P, RNU1-132P, SMYD3-AS1,
RPL7AP82, AL591848.3, RPL35AP6, FGFR3P6, NLRP3, OR2W5, OR14A16, SH3BP5L, MIR3124, ENSG00000233021, IDI2-AS1, RNU6-889P, AL731533.1, ENSG00000278419, PITRM1, KLF6, ENSG00000288755, ENSG00000233117, LINC00705, AKR1C3, LOC124900291, ENSG00000225418, AKR1C4, RPL26P28, RN7SL445P,
ANKRD16, RBM17, ENSG00000238266, LINC00706, ENSG00000285845, LOC105376387, ENSG00000270811, ITIH5, TAF3, AL390835.1, HSP90AB7P, RN7SL198P, MIR4480, ENSG00000203414, PHYH, AL355870.1, PRPF18, RPL6P24, AL157392.4, ENSG00000235410, DCLRE1C, OLAH, RPP38, RPP38-DT, HACD1,
STAM, STAM-DT, MTND1P37, PLXDC2, MLLT10, RNU6-1141P, ENSG00000279631, BMI1, AL157385.2, PRTFDC1, AL512598.1, ENSG00000285859, RN7SKP220, ENSG00000289350, SELENOOLP, RNU2-24P, ACBD5, AL160291.1, ODAD2, LINC02652, RNU6-908P, SVIL, ENSG00000237936, ENSG00000288874, DNM1P17
